BINETRAKIN
Homo sapiens, Harmonizome dataset DGIdb Drug Targets 2026

Link: https://dgidb.org/results?searchType=drug&searchTerms=BINETRAKIN
Set type: drug
Association: protein-drug associations by data aggregation and curation
Measurement: association by data aggregation

Genes (12):
DOCK10, SLAMF6, CDKN2D, PTPN6, MATK, TLR3, NOP2, PTGER1, IL6, BAX, CXCL8, PIK3CG
